# retinitis pigmentosa 97

Organism: Xenopus laevis
Source: Alliance of Genome Resources disease annotations
Evidence codes: IEA electronic annotation

A retinitis pigmentosa characterized by onset of night blindness and visual field defects in the first decade of life, with later onset of reduced visual acuity that has material basis in heterozygous mutation in the VWA8 gene on chromosome 13q14.

Associated genes (1):
- vwa8.L (von Willebrand factor A domain containing 8 L homeolog): implicated via orthology, IEA based on VWA8 (Hsa)

Identifier: DOID:0061110
Synonyms: RP97
Parent terms: is a autosomal dominant disease; is a retinitis pigmentosa
